Organism: Homo sapiens
Source: ChEA3 tissue library, urinary
Content: genes co-expressed with the factor in samples of this tissue

Co-expressed genes (300):
ARID5A MARK2P5 RP11-510N19.2 TSPYL2 PRKCG HIC1 TAMALIN LAG3 SLC26A10P NFATC2 INAFM1 AC005776.1 WHRN PER1 RARA PLEKHA4 KLF15 ADAMTS10 RELB GPSM1 CBARP RFX1 EGFL8 KDM6B NFKB2
DRD4 GP1BB NCKAP5L SCARF2 IL3RA ADGRL1 CXCR5 DMPK RP11-1060J15.5 NXF1 ERF TMEM88 DUSP8 IQCN GNG8 USP42 LCAT BCL3 GLI1 GNL1 DPH1 RP3-453I5.2 NLGN2 AGER AC053503.2
SSBP4 PIM3 CLASRP SAMD11 DOT1L TBKBP1 HES4 CSRNP1 UPF3AP3 PLEKHG2 SNRNP70 LRCH4 AC005077.8 RP11-2H8.4 RNF122 PPP1R12C NPHS1 PIM1 MIDN USP36 COL9A3 PRRT2 ACHE NAB2 TMEM259
LIMD2 SPACA6 CTD-3236F5.1 GRAMD1A DRC2 THOC6 RTL5 BACH2 JUND IGHVII-60-1 CLDN15 CD5 ADAMTS13 NFKBID ADAMTS7 MAP2K7 DMWD RUNX3 CREM RP11-762B21.5 ADORA2A RP5-867C24.1 MAP3K3 RP3-405J10.2 RGCC
ANKRD11 SELPLG GS1-164F24.1 SRRT PNPLA7 R3HDM4 C11orf96 PHF1 ELL PEAK3 OTUD5 JAK3 LSM6P2 OSBPL5 NPIPA5 FYN MIDEAS SPACDR SNRPGP19 SERTAD1 USP11 MYADM CA5BP1 SCNN1D SPATA2L
DLG4 MYO15B WASH3P PRKD2 ASXL1 CEACAM19 S1PR4 RELT EVL EXD3 IL2RB CACNA1G RP11-44M6.3 HDAC5 SEMA6C DXO LRRC4B TCF25 NFATC4 CCR7 P2RY8 PPP1R15A IKZF1 CXCR4 RBM10
WASH7P PIK3R5 GPR183 TRBV5-1 PRSS50 RUBCNL ZFP36 ZAP70 SOX8 STAT3 CSNK1G2 PRF1 PTOV1 RFX2 TNFRSF1B MAFG CRTC2 ICOS INPPL1 ASIC3 TRGV9 HVCN1 GZMB ABHD17A TRBV6-5
GRIN3B AXIN1 ARID3A IL2RG KLF2 FERMT3 FKBP11 OR5BP1P RASAL3 CARMIL2 SKI PAGR1 FBRSL1 ARHGEF1 SEPTIN5 RPL21P44 ATG4B TAF3 ULK1 BRSK1 FCMR OXER1 PI4KAP2 TRBC1 LENG8
LTBP3 MATCAP1 PTPRCAP ASGR1 FBXL12 JOSD1 RBM38 CD53 ZBTB17 NR4A1 ADM5 MAFK CBX4 COL6A2 ISYNA1 RPL21P122 LMBR1L FAM193B RELA MRPL37P1 MED26 AC005040.3 WDR86 FO538757.1 DLL1
TBC1D10C PLK3 ITPRIP BICRA FNBP1 FOSB LAPTM5 TMIGD2 ZSWIM6 NKG7 FAM229A SELL MIIP AC108448.2 SMARCD3 MTA1 KLRB1 SLA GAPDHP45 CDK11A SF1 LTA RHOT2 TCAP REXO1
BRAT1 ARHGAP9 STX11 CPNE5 CDC37 CD7 PLPPR2 MEF2B PCOLCE ADAM33 PRX TRBV20-1 TRABD BRD4 CNTROB MEIS3 IL11RA AMIGO3 IRF1 CIC RP11-793H13.10 EBF4 CWC25 CORO1A RP11-361M10.3
B4GALNT4 RP11-231C14.4 DCAF15 CORO7 SH2D2A EMD PSMA6P2 GFI1 TMEM86B TESK1 MAN2C1 FAM53C IRF3 CD247 AKNA UBALD1 PLD4 AC017028.1 IRF8 FRMD1 PELP1 CDK11B IL7R STING1 MAP2K3

Transcription factor: NFATC1 (nuclear factor of activated T cells 1)
